Organism: Homo sapiens
Source: Enrichr library lncHUB lncRNA Co-Expression
Set type: genes whose expression correlates most with the named gene across public RNA-seq samples
Resource: https://amp.pharm.mssm.edu/lnchub/

Genes (100):
- ALKAL1 (ALK and LTK ligand 1)
- ALX3 (ALX homeobox 3)
- ANP32E (acidic nuclear phosphoprotein 32 family member E)
- APH1A (aph-1A gamma-secretase subunit)
- ASCL1 (achaete-scute family bHLH transcription factor 1)
- BMF (Bcl2 modifying factor)
- BTF3L4 (basic transcription factor 3 like 4)
- CBFA2T2 (CBFA2/RUNX1 partner transcriptional co-repressor 2)
- CCNE2 (cyclin E2)
- CDKAL1 (CDKAL1 threonylcarbamoyladenosine tRNA methylthiotransferase)
- CDKN1B (cyclin dependent kinase inhibitor 1B)
- DEUP1 (deuterosome assembly protein 1)
- DPYSL5 (dihydropyrimidinase like 5)
- EFCAB7 (EF-hand calcium binding domain 7)
- ELK1 (ETS transcription factor ELK1)
- ENSA (endosulfine alpha)
- ERI3 (ERI1 exoribonuclease family member 3)
- FBXO5 (F-box protein 5)
- FCRL2 (Fc receptor like 2)
- FOXL2 (forkhead box L2)
- FSHB (follicle stimulating hormone subunit beta)
- GFI1B (growth factor independent 1B transcriptional repressor)
- GHRH (growth hormone releasing hormone)
- GNB1 (G protein subunit beta 1)
- GPR156 (G protein-coupled receptor 156)
- GSX1 (GS homeobox 1)
- GTF3C5 (general transcription factor IIIC subunit 5)
- H1-10 (H1.10 linker histone)
- HDAC2 (histone deacetylase 2)
- HDGF (heparin binding growth factor)
- HMGN2 (high mobility group nucleosomal binding domain 2)
- HSF2 (heat shock transcription factor 2)
- IGSF9 (immunoglobulin superfamily member 9)
- IL1RAPL2 (interleukin 1 receptor accessory protein like 2)
- ING4 (inhibitor of growth family member 4)
- INPP5B (inositol polyphosphate-5-phosphatase B)
- KCNA1 (potassium voltage-gated channel subfamily A member 1)
- KDM1A (lysine demethylase 1A)
- KHDRBS1 (KH RNA binding domain containing, signal transduction associated 1)
- KIT (KIT proto-oncogene, receptor tyrosine kinase)
- LMO3 (LIM domain only 3)
- LRAT (lecithin retinol acyltransferase)
- LYSMD1 (LysM domain containing 1)
- MARCKSL1 (MARCKS like 1)
- MCHR2 (melanin concentrating hormone receptor 2)
- MCM2 (minichromosome maintenance complex component 2)
- MEX3A (mex-3 RNA binding family member A)
- MSANTD3-TMEFF1 (MSANTD3-TMEFF1 readthrough)
- NCAPD2 (non-SMC condensin I complex subunit D2)
- NCBP1 (nuclear cap binding protein subunit 1)
- NEUROG2 (neurogenin 2)
- NIPSNAP3A (nipsnap homolog 3A)
- NLRP11 (NLR family pyrin domain containing 11)
- NREP (neuronal regeneration related protein)
- NTF3 (neurotrophin 3)
- OR13C5 (olfactory receptor family 13 subfamily C member 5)
- PIP5K1A (phosphatidylinositol-4-phosphate 5-kinase type 1 alpha)
- PLRG1 (pleiotropic regulator 1)
- POU2AF3 (POU class 2 homeobox associating factor 3)
- POU2F3 (POU class 2 homeobox 3)
- PRPF3 (pre-mRNA processing factor 3)
- PRRT1 (proline rich transmembrane protein 1)
- PRUNE1 (prune exopolyphosphatase 1)
- PSIP1 (PC4 and SRSF1 interacting protein 1)
- RAD51AP1 (RAD51 associated protein 1)
- RASD2 (RASD family member 2)
- RBBP4 (RB binding protein 4, chromatin remodeling factor)
- RBM38 (RNA binding motif protein 38)
- RBMX (RNA binding motif protein X-linked)
- RCC2 (regulator of chromosome condensation 2)
- RFC3 (replication factor C subunit 3)
- RPRD2 (regulation of nuclear pre-mRNA domain containing 2)
- SBK1 (SH3 domain binding kinase 1)
- SETDB1 (SET domain bifurcated histone lysine methyltransferase 1)
- SLC36A4 (solute carrier family 36 member 4)
- SMC1A (structural maintenance of chromosomes 1A)
- SMC3 (structural maintenance of chromosomes 3)
- SOX4 (SRY-box transcription factor 4)
- STAU2 (staufen double-stranded RNA binding protein 2)
- STMN1 (stathmin 1)
- STRAP (serine/threonine kinase receptor associated protein)
- TAC1 (tachykinin precursor 1)
- TEX101 (testis expressed 101)
- TFAP2B (transcription factor AP-2 beta)
- TMC2 (transmembrane channel like 2)
- TMEFF1 (transmembrane protein with EGF like and two follistatin like domains 1)
- TMEM108 (transmembrane protein 108)
- TMSB15B (thymosin beta 15B)
- TNFSF8 (TNF superfamily member 8)
- TPGS2 (tubulin polyglutamylase complex subunit 2)
- TSN (translin)
- TUBA1B (tubulin alpha 1b)
- UBE2QL1 (ubiquitin conjugating enzyme E2 QL1)
- USP1 (ubiquitin specific peptidase 1)
- VANGL2 (VANGL planar cell polarity protein 2)
- VPS45 (vacuolar protein sorting 45 homolog)
- VPS72 (vacuolar protein sorting 72 homolog)
- WEE2 (WEE2 oocyte meiosis inhibiting kinase)
- ZBTB8B (zinc finger and BTB domain containing 8B)
- ZNF664 (zinc finger protein 664)

Set: LINC00581
